Organism: Danio rerio
Source: Alliance of Genome Resources curated wild-type expression
Aspect: zebrafish anatomy

Genes expressed here (1):
- prox1a (prospero homeobox 1a): (Larval:Day 4, RNA in situ) PMID:16732279

Structure: parachordal vessel
Vessels run longitudinally along the horizontal myoseptum.  These vessels are not functional until after lumenization which occurs near 4 dpf.
Identifier: ZFA:0005034
Synonyms: PAV
Parent terms: is a anatomical entity; is a vein; part of trunk vasculature; part of post-vent vasculature
